decreased protein localization to chromatin at MCB promoters during cellular response to hydroxyurea
Schizosaccharomyces pombe, PomBase single-locus phenotype annotations

A cell phenotype observed in the vegetative growth phase of the life cycle in which the localization of a protein to chromatin at promoters that contain MCB sites is decreased during a cellular response to hydroxyurea.

Identifier: FYPO:0002976
Synonyms: decreased protein localisation to chromatin at MCB promoters during cellular response to hydroxyurea; decreased protein localization to chromatin at MCB promoters during cellular response to HU; decreased protein localization to chromatin at MCB promoters during cellular response to hydroxyurea during vegetative growth; decreased protein localization to chromatin at MCB-containing promoters during cellular response to hydroxyurea; reduced protein localization to chromatin at MCB promoters during cellular response to hydroxyurea
Parent terms: is a decreased protein localization to chromatin at MCB promoters during vegetative growth

Genes whose perturbation gives this phenotype (4):
- tor1 (TORC2 serine/threonine protein kinase Tor1): tor1delta (deletion, Chromatin immunoprecipitation experiment) PMID:26912660
- yox1 (MBF complex corepressor Yox1): yox1-SATA (amino_acid_mutation, Not assayed or wild type, Chromatin immunoprecipitation experiment) PMID:24006488
- gad8 (serine/threonine protein kinase (AGC family) Gad8): gad8delta (deletion, Chromatin immunoprecipitation experiment) PMID:26912660
- cds1 (replication checkpoint kinase cds1): cds1delta (deletion, Chromatin immunoprecipitation experiment) PMID:24006488
